Organism: Homo sapiens
Source: Enrichr library GO Molecular Function 2026
Set type: genes annotated to a Gene Ontology molecular function
Resource: http://www.geneontology.org/

Genes (15):
- INPP5F (inositol polyphosphate-5-phosphatase F)
- MTM1 (myotubularin 1)
- MTMR1 (myotubularin related protein 1)
- MTMR14 (myotubularin related protein 14)
- MTMR2 (myotubularin related protein 2)
- MTMR3 (myotubularin related protein 3)
- MTMR4 (myotubularin related protein 4)
- MTMR6 (myotubularin related protein 6)
- MTMR7 (myotubularin related protein 7)
- MTMR8 (myotubularin related protein 8)
- PTEN (phosphatase and tensin homolog)
- PTPMT1 (protein tyrosine phosphatase mitochondrial 1)
- SACM1L (SAC1 like phosphatidylinositide phosphatase)
- SYNJ1 (synaptojanin 1)
- SYNJ2 (synaptojanin 2)

Gene set: Phosphatidylinositol Monophosphate Phosphatase Activity (GO:0052744)
